Organism: Caenorhabditis elegans
Source: WormEnrichr library Coexpression Predicted GO Molecular Function 2018
Set type: genes predicted for the term from their co-expression with genes already linked to it

Genes (167):
pde-4, egl-2, unc-80, Y16B4A.2, mca-1, mbl-1, dyn-1, slo-2, AC3.5, dpyd-1, vha-11, pezo-1, unc-49, aat-5, unc-15, sma-9, soc-2, hda-4, ptl-1, sca-1, eat-6, catp-1, dnbp-1, dlk-1, mct-4,
eps-8, pcp-3, glt-1, tbc-14, nkb-3, sqd-1, twk-8, plx-1, ctsa-2, ZC190.4, vab-10, F22E12.1, ipgm-1, T16G12.1, tps-1, zfh-2, R07E3.1, unc-54, mrp-1, pept-3, tat-2, elo-3, Y47G6A.5, daf-12, abt-2,
clp-1, hif-1, vha-16, trak-1, pgp-10, unc-116, mop-25.1, unc-2, tpa-1, K02F3.2, lev-11, unc-16, plc-1, kcc-2, unc-13, nhl-1, unc-53, haf-4, itr-1, saeg-1, daf-8, slo-1, tmc-1, let-756, unc-68,
myo-3, abts-3, B0303.11, sma-10, mca-3, lgc-50, mrp-2, F21D12.3, pan-1, egl-15, lrp-1, alh-3, got-1.2, haf-9, aex-3, nhx-8, bli-3, unc-22, eat-17, kin-36, ptc-3, mgl-2, unc-82, ketn-1, ida-1,
par-1, tax-6, gck-3, C14H10.3, unc-7, gon-1, pept-1, Y70G10A.3, nhr-85, unc-36, unc-73, azin-1, aldo-1, gap-1, kin-2, nkb-1, cpna-1, sma-5, unc-104, ctsa-3.1, cfi-1, unc-103, T04B8.5, blmp-1, pde-6,
Y92H12A.2, klp-4, prdh-1, dgk-1, lat-2, C18B2.5, tom-1, nep-2, mct-3, inx-16, sdha-1, lin-14, C04E12.4, myrf-1, F54D1.6, vha-5, dapk-1, bar-1, gbb-1, vha-6, tub-2, grh-1, camt-1, uggt-1, unc-18,
csq-1, hgap-2, him-4, pitp-1, unc-89, unc-10, cst-2, unc-9, gon-2, pgp-3, kcc-1, uso-1, eef-1A.2, dhcr-24, egl-19, zyx-1, ace-2

Set: calcium-transporting ATPase activity (GO:0005388)
